# forelimb (part 1 of 3)

Organism: Mus musculus
Source: Alliance of Genome Resources curated wild-type expression
Aspect: anatomical structure
Further genes annotated only to more specific terms: 1307

Genes expressed here (1652):
- 9130024F11Rik: (TS22, RNA in situ) PMID:14681479; (TS22, RNA in situ) PMID:17953485
- Abat: (TS22, RNA in situ) PMID:14681479
- Abca8b: (TS22, RNA in situ) PMID:14681479
- Abcc4: (TS22, RNA in situ) PMID:14681479
- Abcc5: (TS22, RNA in situ) PMID:14681479
- Abcc9: (TS22, RNA in situ) PMID:14681479
- Abcd1: (TS22, RNA in situ) PMID:14681479
- Abcd2: (TS22, RNA in situ) PMID:14681479
- Abcd3: (TS22, RNA in situ) PMID:14681479
- Abcf2: (TS22, RNA in situ) PMID:14681479
- Abcg1: (TS22, RNA in situ) PMID:14681479
- Abcg4: (TS22, RNA in situ) PMID:14681479
- Abl1 (Abl proto-oncogene 1, non-receptor tyrosine kinase): (TS22, RNA in situ) PMID:14681479
- Abracl: (TS22, RNA in situ) PMID:14681479
- Acaa1a: (TS22, RNA in situ) PMID:14681479
- Acaa2: (TS22, RNA in situ) PMID:14681479
- Acaca: (TS22, RNA in situ) PMID:14681479
- Acad8: (TS22, RNA in situ) PMID:14681479
- Acad9: (TS22, RNA in situ) PMID:14681479
- Acadl: (TS22, RNA in situ) PMID:14681479
- Acadm: (TS22, RNA in situ) PMID:14681479
- Acadsb: (TS22, RNA in situ) PMID:14681479
- Acan: (TS20, northern) PMID:16169709; (TS22, RNA in situ) PMID:8952549
- Acat2: (TS22, RNA in situ) PMID:14681479
- Ache: (TS22, RNA in situ) PMID:14681479
- Acly: (TS22, RNA in situ) PMID:14681479
- Aco1: (TS22, RNA in situ) PMID:14681479
- Aco2: (TS22, RNA in situ) PMID:14681479
- Acot1: (TS22, RNA in situ) PMID:14681479
- Acot2: (TS22, RNA in situ) PMID:14681479
- Acot3: (TS22, RNA in situ) PMID:14681479
- Acox1 (acyl-Coenzyme A oxidase 1, palmitoyl): (TS22, RNA in situ) PMID:14681479
- Acp1: (TS22, RNA in situ) PMID:14681479
- Acp5: (TS23, RNA in situ) PMID:16829211
- Acsbg1: (TS22, RNA in situ) PMID:14681479
- Acsl1: (TS22, RNA in situ) PMID:14681479
- Acsl3: (TS22, RNA in situ) PMID:14681479
- Acsl4: (TS22, RNA in situ) PMID:14681479
- Acsl5: (TS22, RNA in situ) PMID:14681479
- Acss1: (TS22, RNA in situ) PMID:14681479
- Acss2 (acyl-CoA synthetase short-chain family member 2): (TS22, RNA in situ) PMID:14681479
- Actc1: (TS22, RNA in situ) PMID:8223280; (TS22, RNA in situ) PMID:14681479
- Actn2: (TS22, RNA in situ) PMID:14681479
- Actr10: (TS22, RNA in situ) PMID:14681479
- Adamts1 (ADAM metallopeptidase with thrombospondin type 1 motif 1): (TS22, RNA in situ) PMID:14681479
- Adamts15: (TS22, RNA in situ) PMID:35962790
- Adamts5: (TS22, RNA in situ) PMID:14681479
- Adar: (TS22, RNA in situ) PMID:14681479
- Adarb2 (adenosine deaminase, RNA-specific, B2): (TS22, RNA in situ) PMID:14681479
- Adat1: (TS22, RNA in situ) PMID:14681479
- Adcy1: (TS22, RNA in situ) PMID:14681479
- Adcy2: (TS22, RNA in situ) PMID:14681479
- Adcy3: (TS22, RNA in situ) PMID:14681479
- Adcy4: (TS22, RNA in situ) PMID:14681479
- Adcy5: (TS22, RNA in situ) PMID:14681479
- Adcy6: (TS22, RNA in situ) PMID:14681479
- Adcy7: (TS22, RNA in situ) PMID:14681479
- Adcy8: (TS22, RNA in situ) PMID:17953485; (TS22, RNA in situ) PMID:14681479
- Adcy9: (TS22, RNA in situ) PMID:14681479
- Adh4: (TS22, RNA in situ) PMID:14681479
- Adh5: (TS22, RNA in situ) PMID:14681479
- Adh7: (TS22, RNA in situ) PMID:14681479
- Adk: (TS22, RNA in situ) PMID:14681479
- Adsl: (TS22, RNA in situ) PMID:14681479
- Aebp1: (TS22, RNA in situ) PMID:14681479
- Aff2: (TS22, RNA in situ) PMID:14681479
- Aff3: (TS22, RNA in situ) PMID:14681479; (TS23, RNA in situ) PMID:18616733
- Aff4: (TS22, RNA in situ) PMID:14681479
- Agk: (TS22, RNA in situ) PMID:14681479
- Agl: (TS22, RNA in situ) PMID:14681479
- Agpat2: (TS22, RNA in situ) PMID:14681479
- Agpat3: (TS22, RNA in situ) PMID:14681479
- Agps: (TS22, RNA in situ) PMID:14681479
- Agtr2: (TS20, RNA in situ) PMID:24288149
- Ahcy: (TS22, RNA in situ) PMID:14681479
- Ahcyl2: (TS22, RNA in situ) PMID:14681479
- AI606473: (TS22, RNA in situ) PMID:14681479
- Aire: (TS22, RNA in situ) PMID:14681479
- Ak2: (TS22, RNA in situ) PMID:14681479
- Ak3: (TS22, RNA in situ) PMID:14681479
- Ak4: (TS22, RNA in situ) PMID:14681479
- Akap8: (TS22, RNA in situ) PMID:14681479
- Akr1a1 (aldo-keto reductase family 1, member A1): (TS22, RNA in situ) PMID:14681479
- Akr1b1 (aldo-keto reductase family 1 member B): (TS22, RNA in situ) PMID:14681479
- Aldh18a1: (TS22, RNA in situ) PMID:14681479
- Aldh1a2: (TS21, RNA in situ) PMID:20589901; (TS21, RT-PCR) PMID:23553814; 4 more
- Aldh1a3: (TS22, RNA in situ) PMID:14681479
- Aldh2: (TS22, RNA in situ) PMID:14681479
- Aldh3b2: (TS22, RNA in situ) PMID:14681479
- Aldh4a1: (TS22, RNA in situ) PMID:14681479
- Aldh7a1: (TS22, RNA in situ) PMID:14681479
- Aldoa (aldolase A, fructose-bisphosphate): (TS22, RNA in situ) PMID:14681479
- Aldoc (aldolase C, fructose-bisphosphate): (TS22, RNA in situ) PMID:14681479
- Alk: (TS21, RNA in situ) PMID:16458083; (TS23, immunohistochemistry) PMID:16458083; 5 more
- Alpl: (TS23, RNA in situ) PMID:16829211
- Alx3: (TS22, RNA in situ) PMID:14681479
- Alx4: (TS22, RNA in situ) PMID:14681479
- Amer1 (APC membrane recruitment 1): (TS22, RNA in situ) PMID:20503382
- Ano1 (anoctamin 1, calcium activated chloride channel): (TS23, RNA in situ) PMID:16829211; (TS22, RNA in situ) PMID:14681479
- Anp32a: (TS22, RNA in situ) PMID:14681479
- Anpep: (TS22, RNA in situ) PMID:14681479
- Anxa11: (TS22, RNA in situ) PMID:14681479
- Anxa8: (TS20, RT-PCR) PMID:15733672
- Ap2b1: (TS22, RNA in situ) PMID:14681479
- Ap2m1: (TS22, RNA in situ) PMID:14681479
- Apba2: (TS22, RNA in situ) PMID:14681479
- Apbb1: (TS22, RNA in situ) PMID:14681479
- Apcdd1: (TS23, RNA in situ) PMID:16829211
- Apobec3: (TS22, RNA in situ) PMID:14681479
- Apoe: (TS22, RNA in situ) PMID:14681479
- App: (TS22, RNA in situ) PMID:14681479
- Aprt: (TS22, RNA in situ) PMID:14681479
- Arf3: (TS22, RNA in situ) PMID:14681479
- Arf4: (TS23, RNA in situ) PMID:21267068
- Arg2: (TS22, RNA in situ) PMID:14681479
- Arhgap11a (Rho GTPase activating protein 11A): (TS22, RNA in situ) PMID:14681479
- Arhgap5: (TS22, RNA in situ) PMID:17953485; (TS22, RNA in situ) PMID:14681479
- Arid1a: (TS20, RNA in situ) PMID:11318604; (TS22, RNA in situ) PMID:14681479
- Arid1b: (TS22, RNA in situ) PMID:14681479
- Art1: (TS22, RNA in situ) PMID:14681479
- Art4: (TS22, RNA in situ) PMID:14681479
- Art5: (TS22, RNA in situ) PMID:14681479; (TS23, RNA in situ) PMID:21267068
- Arx: (TS22, RNA in situ) PMID:17953485; (TS22, RNA in situ) PMID:14681479
- Asb4: (TS22, RNA in situ) PMID:14681479
- Ascl2: (TS22, RNA in situ) PMID:14681479
- Asl: (TS22, RNA in situ) PMID:14681479
- Asns (asparagine synthetase): (TS22, RNA in situ) PMID:14681479
- Ass1: (TS22, RNA in situ) PMID:14681479
- Atf5: (TS27, RNA in situ) PMID:19712269; (TS28, RNA in situ) PMID:19712269
- Atf6b: (TS22, RNA in situ) PMID:14681479
- Atm (ataxia telangiectasia mutated): (TS22, RNA in situ) PMID:14681479
- Atp1a1: (TS22, RNA in situ) PMID:14681479
- Atp1a2: (TS23, RNA in situ) PMID:21267068; (TS22, RNA in situ) PMID:14681479
- Atp2b1: (TS22, RNA in situ) PMID:14681479
- Atp2b3: (TS22, RNA in situ) PMID:14681479
- Atp5f1a: (TS22, RNA in situ) PMID:14681479
- Atp5f1b: (TS22, RNA in situ) PMID:14681479
- Atp5f1c: (TS22, RNA in situ) PMID:14681479
- Atp5f1d: (TS22, RNA in situ) PMID:14681479
- Atp5mc2: (TS22, RNA in situ) PMID:14681479
- Atp5mc3: (TS22, RNA in situ) PMID:14681479
- Atp5pb: (TS22, RNA in situ) PMID:14681479
- Atp5pd: (TS22, RNA in situ) PMID:14681479
- Atp5pf: (TS22, RNA in situ) PMID:14681479
- Atp6v0a1: (TS22, RNA in situ) PMID:14681479
- Atp6v0a2: (TS22, RNA in situ) PMID:14681479
- Atp6v0a4: (TS22, RNA in situ) PMID:14681479
- Atp6v0d2: (TS22, RNA in situ) PMID:14681479
- Atp6v1a: (TS22, RNA in situ) PMID:14681479
- Atp6v1b1: (TS23, RNA in situ) PMID:21267068
- Atp6v1b2: (TS22, RNA in situ) PMID:14681479
- Atp6v1d: (TS22, RNA in situ) PMID:14681479
- Atp7b: (TS22, RNA in situ) PMID:14681479
- Atp8a1: (TS22, RNA in situ) PMID:14681479
- Atrx: (TS22, RNA in situ) PMID:14681479
- Aurkaip1: (TS22, RNA in situ) PMID:14681479
- Aurkb: (TS22, RNA in situ) PMID:14681479
- Auts2: (TS22, RNA in situ) PMID:14681479
- Avil: (TS20, knock-in reporter) PMID:18160648
- Azin2: (TS22, RNA in situ) PMID:14681479
- B3galt2: (TS22, RNA in situ) PMID:14681479
- B4galt6: (TS22, RNA in situ) PMID:14681479
- Bace2: (TS22, RNA in situ) PMID:14681479
- Bach1: (TS22, RNA in situ) PMID:14681479
- Bambi: (TS21, RNA in situ) PMID:11165491; (TS23, RNA in situ) PMID:11165491; 2 more
- Barx1: (TS21, RNA in situ) PMID:7669690
- Bcan: (TS22, RNA in situ) PMID:17953485; (TS22, RNA in situ) PMID:14681479
- Bcat1: (TS22, RNA in situ) PMID:14681479
- Bcat2: (TS22, RNA in situ) PMID:14681479
- Bckdha: (TS22, RNA in situ) PMID:14681479
- Bckdhb: (TS22, RNA in situ) PMID:14681479
- Bco1: (TS22, RNA in situ) PMID:14681479
- Bdh2: (TS22, RNA in situ) PMID:14681479
- Bdp1: (TS22, RNA in situ) PMID:14681479
- Bex1: (TS21, RT-PCR) PMID:25143383
- Bex2: (TS21, RT-PCR) PMID:25143383
- Bex3: (TS21, RT-PCR) PMID:25143383
- Bex4: (TS21, RT-PCR) PMID:25143383
- Bglap: (TS24, RNA in situ) PMID:22936354; (TS21, immunohistochemistry) PMID:14706625
- Bglap2: (TS21, immunohistochemistry) PMID:14706625; (TS24, RNA in situ) PMID:22936354
- Bhlhe22: (TS22, RNA in situ) PMID:14681479
- Bicral: (TS22, RNA in situ) PMID:14681479
- Birc5: (TS22, RNA in situ) PMID:14681479
- Blnk: (TS20, RT-PCR) PMID:15733672
- Bmi1: (TS22, RNA in situ) PMID:14681479
- Bmp2: (TS20, RNA in situ) PMID:19327734
- Bmp4: (TS22, RNA in situ) PMID:14681479
- Bmp5: (TS20, RT-PCR) PMID:16059910
- Bmp7: (TS20, RT-PCR) PMID:16059910
- Bmpr1a: (TS22, RNA in situ) PMID:14681479
- Bod1l: (TS20, RNA in situ) PMID:31169497; (TS21, RNA in situ) PMID:31169497
- Brwd1: (TS22, RNA in situ) PMID:14681479
- Btf3: (TS22, RNA in situ) PMID:14681479
- Btf3l4: (TS22, RNA in situ) PMID:14681479
- Bub1: (TS22, RNA in situ) PMID:14681479
- Bub1b: (TS22, RNA in situ) PMID:14681479
- C1galt1 (core 1 synthase, glycoprotein-N-acetylgalactosamine 3-beta-galactosyltransferase, 1): (TS22, RNA in situ) PMID:14681479
- Ca1: (TS22, RNA in situ) PMID:14681479
- Ca10: (TS22, RNA in situ) PMID:14681479
- Ca11: (TS22, RNA in situ) PMID:14681479
- Ca12: (TS22, RNA in situ) PMID:14681479
- Ca13 (carbonic anhydrase 13): (TS22, RNA in situ) PMID:14681479
- Ca15: (TS22, RNA in situ) PMID:14681479
- Ca2: (TS22, RNA in situ) PMID:14681479
- Ca3: (TS22, RNA in situ) PMID:14681479
- Ca8: (TS22, RNA in situ) PMID:14681479
- Cad (carbamoyl-phosphate synthetase 2, aspartate transcarbamylase, and dihydroorotase): (TS22, RNA in situ) PMID:14681479
- Calb1: (TS22, RNA in situ) PMID:14681479; (TS22, RNA in situ) PMID:17953485
- Calb2: (TS22, RNA in situ) PMID:14681479; (TS22, RNA in situ) PMID:17953485
- Calcb: (TS22, RNA in situ) PMID:14681479
- Calm1: (TS22, RNA in situ) PMID:14681479
- Calm2: (TS22, RNA in situ) PMID:14681479
- Calm3: (TS22, RNA in situ) PMID:14681479
- Camk2g: (TS22, RNA in situ) PMID:14681479
- Cant1: (TS22, RNA in situ) PMID:14681479
- Capg: (TS23, RNA in situ) PMID:16829211
- Cars1: (TS22, RNA in situ) PMID:14681479
- Cask: (TS22, RNA in situ) PMID:14681479
- Cbfb (core binding factor beta): (TS22, RNA in situ) PMID:14681479
- Cbln1: (TS20, RT-PCR) PMID:16059910
- Cbln2: (TS21, RNA in situ) PMID:20589901
- Cbln4: (TS21, RNA in situ) PMID:20589901
- Cbr1: (TS22, RNA in situ) PMID:14681479
- Cbr3 (carbonyl reductase 3): (TS22, RNA in situ) PMID:14681479
- Cbx1: (TS22, RNA in situ) PMID:14681479
- Cbx5: (TS22, RNA in situ) PMID:14681479
- Ccdc88a: (TS21, RNA in situ) PMID:15882442
- Ccl9: (TS23, RNA in situ) PMID:16829211
- Ccn1: (TS22, RNA in situ) PMID:14681479; (TS21, immunohistochemistry) PMID:9441684
- Ccnd2: (TS22, RNA in situ) PMID:14681479
- Ccnl2: (TS22, RNA in situ) PMID:14681479
- Ccr4: (TS20, immunohistochemistry) PMID:32439173
- Cd38: (TS22, RNA in situ) PMID:14681479
- Cd81: (TS22, RNA in situ) PMID:14681479
- Cda: (TS22, RNA in situ) PMID:14681479
- Cdc14a: (TS22, RNA in situ) PMID:14681479
- Cdca5: (TS22, RNA in situ) PMID:14681479
- Cdca7: (TS22, RNA in situ) PMID:14681479
- Cdh1: (TS22, RNA in situ) PMID:14681479
- Cdh10 (cadherin 10): (TS22, RNA in situ) PMID:14681479
- Cdh11 (cadherin 11): (TS22, RNA in situ) PMID:14681479
- Cdh13: (TS22, RNA in situ) PMID:17953485; (TS22, RNA in situ) PMID:14681479
- Cdh15 (cadherin 15): (TS22, RNA in situ) PMID:14681479
- Cdh19: (TS22, RNA in situ) PMID:14681479
- Cdh2 (cadherin 2): (TS22, RNA in situ) PMID:14681479; (TS23, RNA in situ) PMID:21267068; 1 more
- Cdh20: (TS22, RNA in situ) PMID:14681479
- Cdh3: (TS22, RNA in situ) PMID:14681479
- Cdh4: (TS22, RNA in situ) PMID:14681479
- Cdh5: (TS22, RNA in situ) PMID:14681479
- Cdh6 (cadherin 6): (TS22, RNA in situ) PMID:14681479
- Cdh8: (TS22, RNA in situ) PMID:14681479; (TS22, RNA in situ) PMID:17953485
- Cdh9: (TS22, RNA in situ) PMID:14681479
- Cdk1: (TS22, RNA in situ) PMID:14681479
- Cdk14 (cyclin dependent kinase 14): (TS22, RNA in situ) PMID:14681479
- Cdk2: (TS22, RNA in situ) PMID:14681479
- Cdk4: (TS22, RNA in situ) PMID:14681479
- Cdk5: (TS22, RNA in situ) PMID:14681479
- Cdk5r1: (TS22, RNA in situ) PMID:14681479
- Cdkn1a: (TS22, RNA in situ) PMID:14681479; (TS21, immunohistochemistry) PMID:33575260; 1 more
- Cdkn1c: (TS22, RNA in situ) PMID:14681479; (TS22, RNA in situ) PMID:7729684
- Cdo1: (TS22, RNA in situ) PMID:14681479; (TS23, RNA in situ) PMID:16829211
- Cds1: (TS22, RNA in situ) PMID:14681479
- Cemip2: (TS22, RNA in situ) PMID:14681479; (TS22, RNA in situ) PMID:17953485
- Cenpf: (TS24, northern) PMID:10373470; (TS22, RNA in situ) PMID:14681479
- Cep164 (centrosomal protein 164): (TS20, knock-in reporter) PMID:31990917
- Cer1: (TS22, RNA in situ) PMID:17953485; (TS22, RNA in situ) PMID:14681479
- Cerk: (TS22, RNA in situ) PMID:14681479
- Cgref1: (TS23, RNA in situ) PMID:16829211
- Chaf1b: (TS22, RNA in situ) PMID:14681479
- Chd2: (TS22, RNA in situ) PMID:14681479
- Chd7 (chromodomain helicase DNA binding protein 7): (TS20, knock-in reporter) PMID:17334657
- Chdh: (TS22, RNA in situ) PMID:14681479
- Chi3l1: (TS22, RNA in situ) PMID:14681479
- Chkb: (TS22, RNA in situ) PMID:14681479
- Chodl: (TS20, RT-PCR) PMID:16059910; (TS22, RNA in situ) PMID:14681479
- Chrd: (TS22, RNA in situ) PMID:14681479
- Chrm3 (cholinergic receptor, muscarinic 3, cardiac): (TS22, RNA in situ) PMID:14681479
- Chrm4: (TS22, RNA in situ) PMID:14681479
- Chrna4 (cholinergic receptor, nicotinic, alpha polypeptide 4): (TS22, RNA in situ) PMID:17953485; (TS22, RNA in situ) PMID:14681479
- Chrnb2: (TS22, RNA in situ) PMID:14681479
- Chst1: (TS23, RNA in situ) PMID:16829211
- Chst15: (TS22, RNA in situ) PMID:14681479
- Chst2: (TS22, RNA in situ) PMID:14681479
- Chst5: (TS22, RNA in situ) PMID:14681479
- Cited1: (TS20, RNA in situ) PMID:9533950; (TS21, RNA in situ) PMID:9533950
- Cited2: (TS22, RNA in situ) PMID:14681479
- Ckb: (TS22, RT-PCR) PMID:16894625
- Ckmt1: (TS22, RNA in situ) PMID:14681479
- Clec3a: (TS27, western) PMID:29146595
- Clock: (TS22, RNA in situ) PMID:14681479
- Clu (clusterin): (TS22, RNA in situ) PMID:14681479
- Clybl (citrate lyase beta like): (TS22, RNA in situ) PMID:14681479
- Cmas: (TS22, RNA in situ) PMID:14681479
- Cnih2: (TS22, RNA in situ) PMID:14681479
- Cnih3: (TS22, RNA in situ) PMID:14681479
- Cnn2: (TS23, RNA in situ) PMID:16829211
- Cnot1: (TS22, RNA in situ) PMID:14681479
- Cnot6: (TS22, RNA in situ) PMID:14681479
- Cntn3: (TS22, RNA in situ) PMID:14681479
- Col10a1 (collagen, type X, alpha 1): (TS21, RNA in situ) PMID:24948603; (TS24, RNA in situ) PMID:14516672
- Col11a2: (TS22, RT-PCR) PMID:7836472; (TS20, RT-PCR) PMID:7836472
- Col18a1 (collagen, type XVIII, alpha 1): (TS22, RNA in situ) PMID:14681479
- Col1a1: (TS24, RNA in situ) PMID:19235716
- Col2a1: (TS24, immunohistochemistry) PMID:19235716; (TS22, RT-PCR) PMID:17644814; 8 more
- Col3a1: (TS20, RT-PCR) PMID:15733672
- Col6a1: (TS22, RNA in situ) PMID:14681479
- Comt: (TS22, RNA in situ) PMID:14681479
- Copg1: (TS22, RNA in situ) PMID:14681479
- Cops2: (TS22, RNA in situ) PMID:14681479
- Cox4i1: (TS22, RNA in situ) PMID:14681479
- Cox5b: (TS22, RNA in situ) PMID:14681479
- Cox5b-ps: (TS22, RNA in situ) PMID:14681479
- Cox6a1: (TS22, RNA in situ) PMID:14681479
- Cox6a2: (TS22, RNA in situ) PMID:14681479
- Cox6c: (TS22, RNA in situ) PMID:14681479
- Cox7c: (TS22, RNA in situ) PMID:14681479
- Coxfa4: (TS22, RNA in situ) PMID:14681479
- Cpa6: (TS22, RNA in situ) PMID:15950771
- Cpd: (TS22, RNA in situ) PMID:14681479
- Cpe (carboxypeptidase E): (TS22, RNA in situ) PMID:14681479
- Cpt1a (carnitine palmitoyltransferase 1a, liver): (TS22, RNA in situ) PMID:14681479
- Cpt1c: (TS22, RNA in situ) PMID:14681479
- Cpt2: (TS22, RNA in situ) PMID:14681479
- Cpxm1: (TS22, RNA in situ) PMID:14681479
- Cpz: (TS22, RNA in situ) PMID:14681479
- Crabp1: (TS22, RNA in situ) PMID:14681479
- Crabp2: (TS22, RNase protection) PMID:1334737
- Crat: (TS22, RNA in situ) PMID:14681479
- Crim1 (cysteine rich transmembrane BMP regulator 1): (TS23, knock-in reporter) PMID:17106887
- Crls1: (TS22, RNA in situ) PMID:14681479
- Crtc2: (TS22, RNA in situ) PMID:14681479
- Cry2: (TS22, RNA in situ) PMID:14681479
- Cryab: (TS23, RNA in situ) PMID:21267068
- Cryzl1: (TS22, RNA in situ) PMID:14681479
- Cs: (TS22, RNA in situ) PMID:14681479
- Csf1r: (TS20, immunohistochemistry) PMID:34395414
- Csgalnact1: (TS22, RNA in situ) PMID:14681479
- Csl: (TS22, RNA in situ) PMID:14681479
- Csnk2a1: (TS22, RNA in situ) PMID:14681479
- Csnk2a2: (TS22, RNA in situ) PMID:14681479
- Csrp1: (TS22, RNA in situ) PMID:14681479
- Cstb: (TS22, RNA in situ) PMID:14681479
- Cth: (TS22, RNA in situ) PMID:14681479
- Ctnna1: (TS22, RNA in situ) PMID:14681479
- Ctnna2: (TS22, RNA in situ) PMID:14681479
- Ctnnb1: (TS22, RNA in situ) PMID:14681479
- Ctps1: (TS22, RNA in situ) PMID:14681479
- Ctps2: (TS22, RNA in situ) PMID:14681479
- Ctsa: (TS22, RNA in situ) PMID:14681479
- Ctse (cathepsin E): (TS23, RNA in situ) PMID:21267068
- Ctsk: (TS23, RNA in situ) PMID:16829211
- Cxcl12: (TS22, RNA in situ) PMID:14681479
- Cyc1: (TS22, RNA in situ) PMID:14681479
- Cyp26a1: (TS22, RNA in situ) PMID:14681479
- Cyp26b1: (TS22, RNA in situ) PMID:14681479; (TS20, RNA in situ) PMID:20043900; 1 more
- Cyp2j6: (TS22, RNA in situ) PMID:14681479
- Cyp39a1: (TS22, RNA in situ) PMID:14681479
- Cyp3a11: (TS22, RNA in situ) PMID:14681479
- Cyp4f13: (TS22, RNA in situ) PMID:14681479
- Cyp51: (TS22, RNA in situ) PMID:14681479
- Cyp7b1: (TS22, RNA in situ) PMID:14681479
- Cytl1: (TS20, RT-PCR) PMID:17644814; (TS21, RT-PCR) PMID:17644814; 2 more
- D16Ertd472e: (TS22, RNA in situ) PMID:14681479
- Daam2: (TS22, RNA in situ) PMID:15533824
- Dach1: (TS20, RNA in situ) PMID:9651501; (TS20, RNA in situ) PMID:11025202
- Dach2 (dachshund family transcription factor 2): (TS20, RNA in situ) PMID:11287190
- Dars1: (TS22, RNA in situ) PMID:14681479
- Dazap1: (TS22, RNA in situ) PMID:14681479
- Dbn1: (TS20, knock-in reporter) PMID:24194600
- Dbt: (TS22, RNA in situ) PMID:14681479
- Dbx2: (TS22, RNA in situ) PMID:14681479
- Dclk2: (TS22, RNA in situ) PMID:14681479
- Dcn: (TS22, RNA in situ) PMID:14681479
- Dctd: (TS22, RNA in situ) PMID:14681479
- Dctn2 (dynactin 2): (TS20, knock-in reporter) PMID:24194600
- Ddah2: (TS22, RNA in situ) PMID:14681479
- Ddc: (TS22, RNA in situ) PMID:14681479
- Ddost (dolichyl-di-phosphooligosaccharide-protein glycotransferase): (TS22, RNA in situ) PMID:14681479
- Ddx3x: (TS22, RNA in situ) PMID:14681479
- Ddx5: (TS22, RNA in situ) PMID:14681479
- Degs1: (TS22, RNA in situ) PMID:14681479
- Dgat2: (TS22, RNA in situ) PMID:14681479
- Dgkg: (TS22, RNA in situ) PMID:14681479
- Dhfr: (TS22, RNA in situ) PMID:14681479
- Dhrs3: (TS22, RNA in situ) PMID:14681479
- Dicer1: (TS22, RNA in situ) PMID:14681479
- Dip2a: (TS22, RNA in situ) PMID:14681479; (TS20, knock-in reporter) PMID:26605542; 1 more
- Dkk1 (dickkopf WNT signaling pathway inhibitor 1): (TS22, RNA in situ) PMID:14681479; (TS20, RNA in situ) PMID:20144607; 1 more
- Dkk2: (TS22, RNA in situ) PMID:14681479
- Dkk3: (TS22, RNA in situ) PMID:14681479
- Dkk4: (TS22, RNA in situ) PMID:14681479
- Dld: (TS22, RNA in situ) PMID:14681479
- Dlk1: (TS22, RNA in situ) PMID:14681479
- Dll1: (TS22, RNA in situ) PMID:14681479
- Dlst: (TS22, RNA in situ) PMID:14681479
- Dlx1: (TS22, RNA in situ) PMID:14681479; (TS20, RNA in situ) PMID:10021340
- Dlx2: (TS22, RNA in situ) PMID:14681479
- Dlx3: (TS22, RNA in situ) PMID:14681479; (TS27, RT-PCR) PMID:24948010
- Dlx5: (TS22, RNA in situ) PMID:14681479; (TS23, RNA in situ) PMID:16829211
- Dlx6: (TS22, RNA in situ) PMID:14681479
- Dmbx1: (TS22, RNA in situ) PMID:14681479; (TS22, RNA in situ) PMID:17953485
- Dmp1: (TS23, RNA in situ) PMID:16829211
- Dmrt2: (TS21, RNA in situ) PMID:20589901
- Dmrta2: (TS22, RNA in situ) PMID:14681479
- Dnajb9: (TS22, RNA in situ) PMID:14681479
- Dnajc16 (DnaJ heat shock protein family (Hsp40) member C16): (TS22, RNA in situ) PMID:14681479
- Dnm3os: (TS21, knock-in reporter) PMID:18985749; (TS20, RNA in situ) PMID:15885504
- Dnmt1 (DNA methyltransferase 1): (TS22, RNA in situ) PMID:14681479
- Dnmt3b: (TS22, RNA in situ) PMID:14681479
- Dnmt3l: (TS22, RNA in situ) PMID:14681479
- Dock6: (TS20, RNA in situ) PMID:21820096; (TS21, RNA in situ) PMID:21820096
- Donson: (TS22, RNA in situ) PMID:28630177
- Dpf2: (TS22, RNA in situ) PMID:14681479
- Dpyd: (TS22, RNA in situ) PMID:14681479
- Dpysl3: (TS22, RNA in situ) PMID:14681479
- Drd1: (TS22, RNA in situ) PMID:14681479
- Drd2: (TS22, RNA in situ) PMID:14681479
- Dscam: (TS22, RNA in situ) PMID:11237714
- Dtymk: (TS22, RNA in situ) PMID:14681479
- Dusp1: (TS22, RNA in situ) PMID:14681479
- Dusp10: (TS22, RNA in situ) PMID:14681479
- Dusp14: (TS22, RNA in situ) PMID:14681479
- Dusp16: (TS22, RNA in situ) PMID:14681479
- Dusp22 (dual specificity phosphatase 22): (TS22, RNA in situ) PMID:14681479
- Dusp6: (TS21, RNA in situ) PMID:12128234
- Dusp7: (TS22, RNA in situ) PMID:14681479
- Dusp9 (dual specificity phosphatase 9): (TS22, RNA in situ) PMID:14681479
- E2f3: (TS22, RNA in situ) PMID:14681479
- E2f4: (TS22, RNA in situ) PMID:14681479
- E2f6: (TS22, RNA in situ) PMID:14681479
- E4f1: (TS22, RNA in situ) PMID:14681479
- Ebf1: (TS22, RNA in situ) PMID:14681479
- Echdc2: (TS22, RNA in situ) PMID:14681479
- Echs1: (TS22, RNA in situ) PMID:14681479
- Eci2: (TS22, RNA in situ) PMID:14681479
- Efna1: (TS22, RNA in situ) PMID:14681479
- Efna2: (TS22, RNA in situ) PMID:14681479
- Efna3: (TS22, RNA in situ) PMID:14681479
- Efna5: (TS22, RNA in situ) PMID:14681479
- Efnb1: (TS20, immunohistochemistry) PMID:24056079; (TS20, RNA in situ) PMID:8903354; 1 more
- Efnb3: (TS22, RNA in situ) PMID:17953485; (TS22, RNA in situ) PMID:14681479
- Ehmt2: (TS22, RNA in situ) PMID:14681479
- Elf1: (TS22, RNA in situ) PMID:14681479
- Elf2: (TS22, RNA in situ) PMID:14681479
- Elf4: (TS22, RNA in situ) PMID:14681479
- Elk1: (TS22, RNA in situ) PMID:14681479
- Elk3: (TS22, RNA in situ) PMID:14681479
- Elovl5: (TS22, RNA in situ) PMID:14681479
- Elovl6: (TS22, RNA in situ) PMID:14681479
- Emilin1: (TS21, immunohistochemistry) PMID:22334695
- Emilin3: (TS21, immunohistochemistry) PMID:22334695; (TS21, immunohistochemistry) PMID:14706625
- Enc1: (TS22, RNA in situ) PMID:14681479
- Eno1: (TS22, RNA in situ) PMID:14681479
- Eno2: (TS22, RNA in situ) PMID:14681479
- Eno3 (enolase 3, beta muscle): (TS22, RNA in situ) PMID:14681479
- Enpp1: (TS22, RNA in situ) PMID:14681479
- Enpp2: (TS20, RT-PCR) PMID:15733672; (TS22, RNA in situ) PMID:14681479
- Entpd1: (TS22, RNA in situ) PMID:14681479
- Entpd3 (ectonucleoside triphosphate diphosphohydrolase 3): (TS22, RNA in situ) PMID:14681479
- Entpd4: (TS22, RNA in situ) PMID:14681479
- Entpd6: (TS22, RNA in situ) PMID:14681479
- Eomes: (TS20, RNA in situ) PMID:21509901
- Epcam: (TS22, RNA in situ) PMID:14681479
- Epha3: (TS22, RT-PCR) PMID:15944189; (TS21, RT-PCR) PMID:15944189; 5 more
- Epha4: (TS22, RNA in situ) PMID:14681479
- Epha5: (TS23, knock-in reporter) PMID:19326470; (TS21, knock-in reporter) PMID:19326470
- Epha7: (TS20, immunohistochemistry) PMID:25710467; (TS22, RNA in situ) PMID:14681479
- Ephb2: (TS22, RNA in situ) PMID:14681479
- Ephb6: (TS22, RNA in situ) PMID:14681479
- Ephx1: (TS22, RNA in situ) PMID:14681479
- Eps8l3: (TS22, RNA in situ) PMID:14681479
- Erbb4: (TS20, RT-PCR) PMID:33369884
- Erc2: (TS23, RNA in situ) PMID:21267068
- Erg: (TS22, RNA in situ) PMID:14681479
- Erh: (TS22, RNA in situ) PMID:14681479
- Esco2: (TS22, RNA in situ) PMID:14681479
- Esd: (TS22, RNA in situ) PMID:14681479
- Espl1: (TS22, RNA in situ) PMID:14681479
- Esr1: (TS22, RNA in situ) PMID:14681479
- Etfdh: (TS22, RNA in situ) PMID:14681479
- Ets1: (TS22, RNA in situ) PMID:9130605; (TS22, RNA in situ) PMID:14681479
- Ets2: (TS21, RNA in situ) PMID:12128217; (TS22, RNA in situ) PMID:14681479; 1 more
- Etv4 (ets variant 4): (TS22, RNA in situ) PMID:19384958; (TS20, RNA in situ) PMID:19384958
- Etv6: (TS22, RNA in situ) PMID:14681479
- Eva1c: (TS22, RNA in situ) PMID:14681479
- Evx2: (TS20, RNA in situ) PMID:31299961; (TS21, RT-PCR) PMID:21637793
- Ext1: (TS22, RNA in situ) PMID:14681479
- Extl1: (TS22, RNA in situ) PMID:14681479
- Extl3: (TS22, RNA in situ) PMID:14681479
- Ezr (ezrin): (TS22, RNA in situ) PMID:14681479
- F13a1: (TS22, RNA in situ) PMID:14681479
- Fabp3: (TS23, RNA in situ) PMID:16829211; (TS22, RNA in situ) PMID:14681479
- Fabp4: (TS20, RT-PCR) PMID:15733672
- Fads1: (TS22, RNA in situ) PMID:14681479
- Fah: (TS22, RNA in situ) PMID:14681479
- Fars2: (TS22, RNA in situ) PMID:14681479
- Farsb: (TS22, RNA in situ) PMID:14681479
- Fasn: (TS22, RNA in situ) PMID:14681479
- Fbn1: (TS20, RT-PCR) PMID:15733672
- Fdps: (TS22, RNA in situ) PMID:14681479
- Fech: (TS22, RNA in situ) PMID:14681479
- Fgf1: (TS22, RNA in situ) PMID:14681479
- Fgf10: (TS22, RNA in situ) PMID:14681479
- Fgf11: (TS22, RNA in situ) PMID:14681479
- Fgf12: (TS22, RNA in situ) PMID:14681479
- Fgf13: (TS22, RNA in situ) PMID:14681479
- Fgf14: (TS22, RNA in situ) PMID:14681479; (TS22, RNA in situ) PMID:17953485
- Fgf18: (TS21, RNA in situ) PMID:9651520; (TS22, western) PMID:33080014; 9 more
- Fgf2 (fibroblast growth factor 2): (TS22, RNA in situ) PMID:14681479; (TS20, RT-PCR) PMID:1374351
- Fgf20: (TS21, RNA in situ) PMID:11900978; (TS22, RNA in situ) PMID:14681479; 1 more
- Fgf21: (TS22, RNA in situ) PMID:14681479
- Fgf5: (TS22, RNA in situ) PMID:14681479
- Fgf6: (TS22, RNA in situ) PMID:14681479; (TS22, RNA in situ) PMID:8223280
- Fgf7: (TS22, RNA in situ) PMID:14681479
- Fgf8: (TS20, RNA in situ) PMID:10021340; (TS20, RNA in situ) PMID:7980556
- Fgf9: (TS22, RNA in situ) PMID:14681479; (TS21, RT-PCR) PMID:33080014; 5 more
- Fgfr1: (TS22, RNA in situ) PMID:14681479
- Fgfr2: (TS22, RNA in situ) PMID:14681479; (TS20, RNA in situ) PMID:1315677
- Fgfr3: (TS22, RNA in situ) PMID:14681479
- Fgfr4: (TS22, RNA in situ) PMID:14681479
- Fh1: (TS22, RNA in situ) PMID:14681479
- Fhl1: (TS20, RT-PCR) PMID:15733672; (TS22, RNA in situ) PMID:14681479
- Fibin: (TS26, RT-PCR) PMID:21615908; (TS24, RT-PCR) PMID:21615908; 1 more
- Firre (functional intergenic repeating RNA element): (TS20, RNA in situ) PMID:31723143
- Fkbp3: (TS22, RNA in situ) PMID:14681479
- Flot1: (TS22, RNA in situ) PMID:14681479
- Fmo2: (TS22, RNA in situ) PMID:14681479; (TS28, RT-PCR) PMID:34092116
- Fmod: (TS22, RNA in situ) PMID:34150754; (TS23, RT-PCR) PMID:34150754; 1 more
- Foxb2: (TS22, RNA in situ) PMID:14681479
- Foxc2: (TS22, RNA in situ) PMID:14681479
- Foxd3: (TS22, RNA in situ) PMID:14681479
- Foxe3: (TS22, RNA in situ) PMID:14681479
- Foxf2: (TS22, RNA in situ) PMID:14681479
- Foxi1: (TS22, RNA in situ) PMID:14681479
- Foxj2: (TS22, RNA in situ) PMID:14681479
- Foxm1: (TS22, RNA in situ) PMID:14681479
- Foxo3: (TS22, RNA in situ) PMID:14681479
- Foxp1: (TS20, RT-PCR) PMID:15944189; (TS22, RT-PCR) PMID:15944189; 1 more
- Fpgs: (TS22, RNA in situ) PMID:14681479
- Frat2: (TS22, RNA in situ) PMID:14681479
- Frzb: (TS20, RNA in situ) PMID:16059910; (TS22, RNA in situ) PMID:14681479; 2 more
- Fstl1: (TS20, RT-PCR) PMID:15733672; (TS23, RT-PCR) PMID:33105483
- Fstl3: (TS23, RT-PCR) PMID:33105483
- Fstl5: (TS23, RT-PCR) PMID:33105483
- Ftcd: (TS22, RNA in situ) PMID:14681479
- Fth1: (TS22, RNA in situ) PMID:14681479
- Fubp3: (TS22, RNA in situ) PMID:14681479
- Fyn: (TS22, RNA in situ) PMID:14681479
- Fzd1: (TS22, RNA in situ) PMID:14681479
- Fzd10: (TS22, RNA in situ) PMID:14681479
- Fzd2: (TS22, RNA in situ) PMID:17953485; (TS22, RNA in situ) PMID:14681479
- Fzd4: (TS22, RNA in situ) PMID:14681479
- Fzd6: (TS22, RNA in situ) PMID:14681479
- Fzd7: (TS22, RNA in situ) PMID:14681479
- Fzd8: (TS22, RNA in situ) PMID:17953485; (TS22, RNA in situ) PMID:14681479
- G2e3: (TS20, knock-in reporter) PMID:18511420
- G3bp1: (TS22, RNA in situ) PMID:14681479
- Gabpa: (TS20, RNA in situ) PMID:15656975; (TS22, RNA in situ) PMID:14681479
- Gabpb1: (TS20, RNA in situ) PMID:15656975

Identifier: EMAPA:17412
Parent terms: is a limb
Child terms with annotated genes: arm (819); shoulder (751); hand (1055); forelimb joint (58); forelimb epithelium (56); forelimb skin (70); forelimb skeleton (558); forelimb musculature (194); forelimb mesenchyme (660); wrist (9); forelimb bone (537); forelimb nerve (7); forelimb tendon primordium (8); forelimb tendon (4)
